Organism: Caenorhabditis elegans
Source: WormEnrichr library GO Biological Process 2018
Set type: genes annotated to a Gene Ontology biological process

Genes (22):
trpp-3, cogc-2, rab-6.2, copb-2, cogc-5, golg-5, vti-1, memb-2, Y41C4A.11, rab-6.1, trpp-10, copa-1, cogc-6, nsf-1, cogc-4, copz-1, cogc-8, copg-1, cope-1, cogc-3, copb-1, memb-1

Gene set: intra-Golgi vesicle-mediated transport (GO:0006891)
